# mercury

Organism: Homo sapiens
Source: Harmonizome dataset GeneRIF Biological Term Annotations
Set type: biological term
Association: gene-biological term associations from literature-supported statements describing functions of genes
Measurement: association by literature curation

Genes (13):
FAS, SLC6A4, GSTM1, CPOX, NOS3, HSPA1L, MMP9, COMT, APOE, GSTT1, HSPA1B, EDN1, LCK
